Phenotype: Neoplasm of the oral cavity
Species: Homo sapiens
Database: Human Phenotype Ontology gene annotations
Description: A tumor (abnormal growth of tissue) of the oral cavity.
Identifier: HP:0100649
Synonyms: Mouth neoplasm; Mouth tumor; Mouth tumour; Neoplasm of the mouth
Parent terms: is a Abnormal oral cavity morphology; is a Digestive system neoplasm
Child terms with annotated genes: Ossifying fibroma of the jaw (2); Palate neoplasm (1); Odontogenic neoplasm (8); Neoplasm of the tongue (43); Salivary gland neoplasm (13)

Genes with this phenotype in their diseases (3):
- MYC (MYC proto-oncogene, bHLH transcription factor): Burkitt lymphoma (ORPHA:543, frequent)
- LMNA (lamin A/C): Atypical Werner syndrome (ORPHA:79474, frequent)
- WRN (WRN RecQ like helicase): Werner syndrome (ORPHA:902, occasional)

Further genes annotated to more specific terms (63):
AKT1 APC BAP1 C2CD3 CASP10 CDC73 CEP120 CPLANE1 DDX59 DYNC2H1 EDN1 EPCAM FAM149B1 FAS FASLG FGF3 FLCN GJB2 GJB6 GNAI3 HSPG2 INTU KAT6B KIAA0586 KIAA0753
KIF7 KRAS MAN2C1 MDM4 MLH1 MSH2 MSH6 NEK1 NF2 OCRL OFD1 PDE6D PDGFB PIK3CA PLAG1 PLCB4 PMS1 PMS2 PRDM10 PRKAR1A PTCH1 PTCH2 RSPRY1 SMARCB1 SMARCE1
SMO SUFU TCTN3 TERT TGFBR2 TMEM107 TMEM216 TMEM231 TOPORS TRAF7 WDPCP WRAP53 ZRSR2
